negative regulation of inward rectifier potassium channel activity (GO:1903609)
Homo sapiens, miEAA, GO Annotations mature

microRNAs (2):
hsa-miR-212-3p hsa-miR-26a-5p
